Organism: Homo sapiens
Source: Enrichr library Rummagene signatures
Set type: gene sets mined from supplementary tables of open-access papers
Resource: https://rummagene.com/

Labelled up (25):
- ADH7 (alcohol dehydrogenase 7 (class IV), mu or sigma polypeptide)
- ATP10B (ATPase phospholipid transporting 10B (putative))
- ATP7B (ATPase copper transporting beta)
- BCL6 (BCL6 transcription repressor)
- BCL9 (BCL9 transcription coactivator)
- CBLB (Cbl proto-oncogene B)
- CLU (clusterin)
- COL1A1 (collagen type I alpha 1 chain)
- ELAPOR1 (endosome-lysosome associated apoptosis and autophagy regulator 1)
- ESRRG (estrogen related receptor gamma)
- IRF2BPL (interferon regulatory factor 2 binding protein like)
- KAZALD1 (Kazal type serine peptidase inhibitor domain 1)
- LGALS9 (galectin 9)
- LGALS9B (galectin 9B)
- LGALS9C (galectin 9C)
- LOX (lysyl oxidase)
- MAN1C1 (mannosidase alpha class 1C member 1)
- MAPK10 (mitogen-activated protein kinase 10)
- MILR1 (mast cell immunoglobulin like receptor 1)
- MLPH (melanophilin)
- MXI1 (MAX interactor 1, dimerization protein)
- OTX1 (orthodenticle homeobox 1)
- RASSF4 (Ras association domain family member 4)
- SSPN (sarcospan)
- STAT1 (signal transducer and activator of transcription 1)

Set: PMC8346236-NIHMS1724355-supplement-6.xlsx-HBEC Up genes-Tead peaks-Unnamed 5
Study: PMC8346236
